endocytic vesicle lumen
Homo sapiens, Harmonizome dataset COMPARTMENTS Curated Protein Localization Evidence Scores

The volume enclosed by the membrane of an endocytic vesicle. (Gene Ontology, GO_0071682)

Set type: cellular component
Association: protein-cellular component associations by integrating evidence from manual literature curation
Measurement: association by literature curation

Genes (16):
CALR LTF HBA2 SCGB3A2 HBA1 HSPH1 HBB HSP90B1 SPARC APOA1 HYOU1 HP APOB APOE HPX HSP90AA1
